hypotrichosis
Caenorhabditis elegans, Alliance of Genome Resources disease annotations

A hair disease that is characterized by sparse hair on the scalp resulting from abnormal hair follicle development and has material basis in mutations in proteins involved in hair growth, division or proliferation of cells within hair follicles.

Identifier: DOID:4535
Synonyms: Hypotrichoses
Parent terms: is a hair disease
Child terms with annotated genes: diphthamide deficiency syndrome (3); Nicolaides-Baraitser syndrome (1); hypotrichosis 1 (1); hypotrichosis 5 (1); hypotrichosis 8 (1); hypotrichosis 11 (1); hypotrichosis 12 (1); hypotrichosis 13 (5); hypotrichosis-lymphedema-telangiectasia syndrome (1); hypohidrotic ectodermal dysplasia (3); alopecia (31)
Evidence codes: IEA electronic annotation

Associated genes (1):
- adm-4 (Disintegrin and metalloproteinase domain-containing protein 17 homolog): implicated via orthology, IEA based on ADAM17 (Hsa)

Further genes annotated to more specific terms (45):
rpl-21, ifb-1, osm-9, swsn-4, rbr-2, fard-1, ocr-2, try-1, sox-4, K08B4.7, set-11, ceh-53, gnrr-4, spr-5, mua-6, ifd-1, soc-2, W03F9.1, daf-12, eps-8, ifa-1, snr-6, dph-5, gsp-1, ptpn-22,
lsd-1, ifb-2, ocr-4, lin-12, dph-2, jmjd-2, ifa-3, dph-1, hda-1, alr-1, pop-1, sbp-1, nhr-48, ocr-1, cpi-2, odc-1, hda-4, rbm-28, Y56A3A.2, hda-3
